# coenzyme Q10 deficiency disease

Organism: Rattus norvegicus
Source: Rat Genome Database disease ontology annotations
Evidence codes: ISO sequence orthology; ISS sequence or structural similarity

A mitochondrial metabolism disease that is characterized by a deficiency of CoQ10 resulting from reduced biosynthesis.

Genes annotated directly (4):
- Aptx (aprataxin): ISO from ClinVar PMID:24033266
- Coq2 (coenzyme Q2, polyprenyltransferase): ISO from ClinVar PMID:16400613
- Coq9 (coenzyme Q9): ISS from MouseDO
- Pdss2 (decaprenyl diphosphate synthase subunit 2): ISS from MouseDO

Further genes annotated to more specific terms (8):
- Coq4 (coenzyme Q4)
- Coq5 (coenzyme Q5, methyltransferase)
- Coq6 (coenzyme Q6 monooxygenase)
- Coq7 (coenzyme Q7, hydroxylase)
- Coq8a (coenzyme Q8A)
- Pdss1 (decaprenyl diphosphate synthase subunit 1)
- Ppargc1a (PPARG coactivator 1 alpha)
- Tsc2 (TSC complex subunit 2)

Identifier: DOID:0050730
Synonyms: coenzyme Q deficiency; CoQ Deficiency; primary coenzyme Q10 deficiency; primary CoQ10 deficiency; ubiquinone deficiency
Parent terms: is a mitochondrial metabolism disease; is a Ataxia; is a Muscle Weakness
Child terms with annotated genes: primary coenzyme Q10 deficiency 1 (4); primary coenzyme Q10 deficiency 2 (1); primary coenzyme Q10 deficiency 3 (1); primary coenzyme Q10 deficiency 4 (1); primary coenzyme Q10 deficiency 5 (1); primary coenzyme Q10 deficiency 6 (1); primary coenzyme Q10 deficiency 7 (2); primary coenzyme Q10 deficiency 8 (1); primary coenzyme Q10 deficiency 9 (1)
